positive regulation of B cell differentiation
Homo sapiens, miEAA, miRPathDB GO Biological process mature

microRNAs (1):
- hsa-miR-210-3p
